Granulosa cells, Gonad
Gallus gallus, singleCellBase

Subtypes: Pre-granulosa cells
Papers: Insights into Gonadal Sex Differentiation Provided by Single-Cell Transcriptomics in the Chicken Embryo
Tissue: Gonad

Markers, PMID 32268081 (3):
CYP19A1, FGFR3, FOXL2
